dopamine neurotransmitter receptor activity, coupled via Gs (GO:0001588)
Mus musculus, miEAA, GO Annotations indirect mature

microRNAs (3):
- mmu-miR-19b-3p
- mmu-miR-24-3p
- mmu-miR-301b-3p
